# deformed sella turcica

Organism: Homo sapiens
Source: Harmonizome dataset HPO Gene-Disease Associations
Set type: phenotype
Association: gene-phenotype associations by mapping disease genes to disease phenotypes
Measurement: association by data aggregation

Genes (13):
- ADAMTSL2 (ADAMTS like 2)
- DYM (dymeclin)
- GNPTAB (N-acetylglucosamine-1-phosphate transferase subunits alpha and beta)
- GUSB (glucuronidase beta)
- IDUA (alpha-L-iduronidase)
- NOTCH2 (notch receptor 2)
- PLOD3 (procollagen-lysine,2-oxoglutarate 5-dioxygenase 3)
- PTCH1 (patched 1)
- PTCH2 (patched 2)
- RMRP (RNA component of mitochondrial RNA processing endoribonuclease)
- SLC17A5 (solute carrier family 17 member 5)
- SUFU (SUFU negative regulator of hedgehog signaling)
- TRIM37 (tripartite motif containing 37)

Link: http://compbio.charite.de/hpoweb/showterm?id=HP:0002681
